GO term: regulation of melanocyte differentiation
Species: Mus musculus
Database: Gene Ontology annotations
Description: Any process that modulates the frequency, rate or extent of melanocyte differentiation.
Identifier: GO:0045634
Synonyms: regulation of melanophore differentiation
Parent terms: is a regulation of pigment cell differentiation
Regulates: regulates melanocyte differentiation
Child terms with annotated genes: positive regulation of melanocyte differentiation (5)
Aspect: biological process
Evidence codes: IEA electronic annotation; IMP mutant phenotype

Genes annotated directly (3):
- Gna14 (guanine nucleotide binding protein, alpha 14): involved in, IEA
- Gnaq (guanine nucleotide binding protein, alpha q polypeptide): acts upstream of or within, IMP PMID:15322542 | involved in, IEA
- Gna11 (guanine nucleotide binding protein, alpha 11): acts upstream of or within, IMP PMID:15322542 | involved in, IEA

Further genes annotated to more specific terms (5):
- Zeb2 (zinc finger E-box binding homeobox 2)
- Adamts20 (ADAM metallopeptidase with thrombospondin type 1 motif 20)
- Adamts9 (ADAM metallopeptidase with thrombospondin type 1 motif 9)
- Bcl2 (B cell leukemia/lymphoma 2)
- Kitl (kit ligand)
